negative regulation of organic acid transport
Homo sapiens, Harmonizome dataset GO Biological Process Annotations

Any process that stops, prevents, or reduces the frequency, rate or extent of the directed movement of organic acids into, out of or within a cell, or between cells, by means of some agent such as a transporter or pore. (Gene Ontology, GO_0032891)

Link: http://amigo.geneontology.org/amigo/term/GO:0032891
Set type: biological process
Association: gene-biological process associations from curated gene annotations
Measurement: association by literature curation

Genes (16):
- AKT1 (AKT serine/threonine kinase 1)
- THBS1 (thrombospondin 1)
- AGTR2 (angiotensin II receptor type 2)
- IL1RN (interleukin 1 receptor antagonist)
- HTR6 (5-hydroxytryptamine receptor 6)
- TRH (thyrotropin releasing hormone)
- LEP (leptin)
- TNF (tumor necrosis factor)
- AKT2 (AKT serine/threonine kinase 2)
- ADORA1 (adenosine A1 receptor)
- NPY5R (neuropeptide Y receptor Y5)
- IRS2 (insulin receptor substrate 2)
- HRH3 (histamine receptor H3)
- PLA2R1 (phospholipase A2 receptor 1)
- CYP4F2 (cytochrome P450 family 4 subfamily F member 2)
- GRM7 (glutamate metabotropic receptor 7)
